Gene list: Papillon Lefevre syndrome
Species: Homo sapiens
Database: Enrichr library Rare Diseases GeneRIF Gene Lists
Set type: genes associated with a disease
Resource: https://www.ncbi.nlm.nih.gov/gene/about-generif

Genes (15):
NPY5R, DPYS, SOX14, CCL3L3, CTSC, CCL3L1, HLA-DRB1, NPY1R, PRSS57, CCL3, PTER, NAF1, DKK1, DCSTAMP, HS3ST3B1
